Organism: Mus musculus
Source: miEAA, miRBase Seed family mature

microRNAs (1):
mmu-miR-7a-1-3p

microRNA set: AACAAAU
